Organism: Homo sapiens
Source: miEAA, NPInter mature

microRNAs (1):
- hsa-miR-670-5p

microRNA set: MIR3615
